Gene set: FOXL1
Species: Homo sapiens
Database: Harmonizome dataset Pathway Commons Protein-Protein Interactions
Description: forkhead box L1. This gene encodes a member of the forkhead/winged helix-box (FOX) family of transcription factors. FOX transcription factors are characterized by a distinct DNA-binding forkhead domain and play critical roles in the regulation of multiple processes including metabolism, cell proliferation and gene expression during ontogenesis. [provided by RefSeq, Nov 2012] (NCBI Entrez Gene Database, 2300)
Link: http://www.ncbi.nlm.nih.gov/gene/2300
Set type: interacting protein
Association: protein-protein associations from low-throughput or high-throughput protein-protein interaction data
Measurement: association by data aggregation

Genes (1):
- BMPR2 (bone morphogenetic protein receptor type 2)
